Organism: Homo sapiens
Source: Human Protein Atlas (part 1 of 3)

Genes (1206):
- AAK1: (cell type enhanced, 20821429.6 Intensity)
- ABCD2: (cell type enhanced, 807233.1 Intensity)
- ABCG2 (ATP binding cassette subfamily G member 2 (JR blood group)): (group enriched, 778032.1 Intensity)
- ABHD17B: (cell type enhanced, 1529081.7 Intensity)
- ABHD4: (cell type enhanced, 416665.4 Intensity)
- ABI2: (cell type enhanced, 26147632.3 Intensity)
- ABLIM3: (cell type enhanced, 2341978.9 Intensity)
- ABR: (cell type enhanced, 51255276.6 Intensity)
- ACAP3: (group enriched, 118458.4 Intensity)
- ACBD7: (group enriched, 2674798.2 Intensity)
- ACOT7: (cell type enhanced, 111713523.9 Intensity)
- ACSBG1: (group enriched, 1575317.4 Intensity)
- ACSL6: (group enriched, 27166384.0 Intensity)
- ACTR3B: (group enriched, 26689337.8 Intensity)
- ACVR1B: (cell type enhanced, 425371.0 Intensity)
- ADAM11: (group enriched, 4728645.0 Intensity)
- ADAM22: (group enriched, 25167215.3 Intensity)
- ADAM23: (group enriched, 18784884.5 Intensity)
- ADAM7: (group enriched, 2010614.3 Intensity)
- ADAP1 (ArfGAP with dual PH domains 1): (group enriched, 14068000.5 Intensity)
- ADARB2: (cell type enriched, 21513.0 Intensity)
- ADCK5: (cell type enhanced, 445824.0 Intensity)
- ADCY1: (group enriched, 1122566.7 Intensity)
- ADCY2: (group enriched, 5050396.7 Intensity)
- ADCY3: (cell type enhanced, 114082.2 Intensity)
- ADCY5: (cell type enhanced, 4923998.7 Intensity)
- ADCY8 (adenylate cyclase 8): (group enriched, 2100004.1 Intensity)
- ADD1: (cell type enhanced, 169571265.4 Intensity)
- ADD2: (group enriched, 139477583.8 Intensity)
- ADGRB1: (group enriched, 2268958.3 Intensity)
- ADGRB2: (cell type enhanced, 1958226.8 Intensity)
- ADGRB3: (group enriched, 756999.7 Intensity)
- ADGRL1: (group enriched, 6661156.8 Intensity)
- ADGRL3: (group enriched, 4569084.7 Intensity)
- ADRA2A: (cell type enhanced, 967610.2 Intensity)
- AGAP1: (cell type enhanced, 4436895.8 Intensity)
- AGAP2: (cell type enhanced, 21092222.7 Intensity)
- AGAP3: (group enriched, 28070302.9 Intensity)
- AGPAT4: (group enriched, 2703335.6 Intensity)
- AGTPBP1: (cell type enhanced, 1180805.6 Intensity)
- AIFM3 (AIF family member 3): (cell type enhanced, 1150375.4 Intensity)
- AJM1: (group enriched, 14413672.4 Intensity)
- AK5: (group enriched, 46148481.2 Intensity)
- AKAP12: (cell type enhanced, 78219199.5 Intensity)
- AKAP5: (group enriched, 1265016.8 Intensity)
- ALCAM: (cell type enhanced, 36291323.9 Intensity)
- ALDOC: (cell type enhanced, 475303107.9 Intensity)
- AMER2 (APC membrane recruitment protein 2): (group enriched, 12982207.4 Intensity)
- AMOT: (group enriched, 126729.3 Intensity)
- AMPH: (group enriched, 199301061.4 Intensity)
- ANK2 (ankyrin 2): (group enriched, 423361422.4 Intensity)
- ANKRD13D: (cell type enhanced, 1530625.0 Intensity)
- ANKRD29: (group enriched, 1329103.1 Intensity)
- ANKRD46: (group enriched, 548577.8 Intensity)
- ANKRD50: (cell type enhanced, 1550239.0 Intensity)
- ANKRD63: (group enriched, 399352.5 Intensity)
- ANKS1B: (group enriched, 12849970.9 Intensity)
- ANLN: (group enriched, 71651868.6 Intensity)
- ANO3: (group enriched, 49490.7 Intensity)
- AP2A1: (cell type enhanced, 147184404.3 Intensity)
- AP2B1: (cell type enhanced, 218971075.4 Intensity)
- AP2M1: (cell type enhanced, 135581000.3 Intensity)
- AP2S1 (adaptor related protein complex 2 subunit sigma 1): (cell type enhanced, 88729960.7 Intensity)
- AP3B2: (group enriched, 37854480.2 Intensity)
- AP3M2 (adaptor related protein complex 3 subunit mu 2): (group enriched, 6738684.7 Intensity)
- APBA1: (cell type enhanced, 1840449.1 Intensity)
- APBA2: (group enriched, 930414.5 Intensity)
- APBB1: (group enriched, 4418640.8 Intensity)
- APC2: (cell type enriched, 7093686.9 Intensity)
- APLP1: (group enriched, 19747609.6 Intensity)
- APP: (cell type enhanced, 20678983.4 Intensity)
- AQP4: (cell type enriched, 55326466.3 Intensity)
- ARFGAP1: (cell type enhanced, 7142086.0 Intensity)
- ARFGEF3 (ARFGEF family member 3): (cell type enhanced, 21467071.4 Intensity)
- ARHGAP21: (cell type enhanced, 10123772.0 Intensity)
- ARHGAP23: (group enriched, 55577121.2 Intensity)
- ARHGAP26: (group enriched, 6765056.4 Intensity)
- ARHGAP33: (group enriched, 600259.7 Intensity)
- ARHGAP39: (cell type enhanced, 3541960.0 Intensity)
- ARHGAP44: (cell type enhanced, 5422504.2 Intensity)
- ARL10: (group enriched, 686750.0 Intensity)
- ARL15: (cell type enhanced, 4357622.6 Intensity)
- ARL6: (cell type enhanced, 3338453.2 Intensity)
- ARPP21: (group enriched, 107952.7 Intensity)
- ASB16: (cell type enriched, 4269629.6 Intensity)
- ASPHD1: (group enriched, 1266994.5 Intensity)
- ASPHD2: (group enriched, 2468000.6 Intensity)
- ASTE1: (cell type enriched, 4967721.2 Intensity)
- ASTN1: (group enriched, 5363276.5 Intensity)
- ATAT1: (cell type enhanced, 5302464.1 Intensity)
- ATCAY: (group enriched, 15257384.6 Intensity)
- ATL1 (atlastin GTPase 1): (group enriched, 85647409.4 Intensity)
- ATP1A2: (cell type enhanced, 189698922.5 Intensity)
- ATP1A3: (group enriched, 656228985.7 Intensity)
- ATP1B2: (cell type enhanced, 41729870.3 Intensity)
- ATP2B1 (ATPase plasma membrane Ca2+ transporting 1): (group enriched, 98146436.2 Intensity)
- ATP2B2: (group enriched, 77552946.6 Intensity)
- ATP2B3: (group enriched, 13012151.9 Intensity)
- ATP2B4: (cell type enhanced, 107847954.2 Intensity)
- ATP4A: (cell type enhanced, 1729159.9 Intensity)
- ATP6V0A1: (cell type enhanced, 294569541.7 Intensity)
- ATP6V0D1: (cell type enhanced, 211453962.5 Intensity)
- ATP6V1B2: (cell type enhanced, 286758187.7 Intensity)
- ATP6V1G2: (group enriched, 11668231.9 Intensity)
- ATP8A1: (cell type enhanced, 102544834.4 Intensity)
- ATP8A2: (group enriched, 2265763.5 Intensity)
- ATP9A: (group enriched, 17349696.6 Intensity)
- AVL9: (cell type enhanced, 16455315.5 Intensity)
- AZI2: (group enriched, 5234096.8 Intensity)
- BAALC: (group enriched, 837005.6 Intensity)
- BACE1: (group enriched, 545253.0 Intensity)
- BAIAP2 (BAR/IMD domain containing adaptor protein 2): (cell type enhanced, 69788813.9 Intensity)
- BAIAP3: (group enriched, 784527.7 Intensity)
- BASP1 (brain abundant membrane attached signal protein 1): (group enriched, 1177278386.0 Intensity)
- BCAN: (group enriched, 285000421.8 Intensity)
- BCAS1: (group enriched, 30877398.8 Intensity)
- BCAS3: (cell type enhanced, 5693673.6 Intensity)
- BDNF: (cell type enriched, 88932.1 Intensity)
- BEGAIN: (group enriched, 391686.1 Intensity)
- BIN1: (group enriched, 143540775.8 Intensity)
- BIRC2: (cell type enhanced, 5639682.3 Intensity)
- BLTP3B: (group enriched, 2024175.6 Intensity)
- BMERB1: (group enriched, 818488.7 Intensity)
- BMPR2: (group enriched, 3093880.5 Intensity)
- BRAF: (cell type enhanced, 4463095.3 Intensity)
- BRINP2: (group enriched, 414925.7 Intensity)
- BRINP3: (group enriched, 581561.0 Intensity)
- BRSK1: (group enriched, 14870311.4 Intensity)
- BRSK2: (group enriched, 3687475.3 Intensity)
- BSN: (group enriched, 117172520.9 Intensity)
- BTBD16: (cell type enriched, 215455.1 Intensity)
- BTBD17: (group enriched, 1468969.9 Intensity)
- BTBD8: (group enriched, 3222829.5 Intensity)
- BTRC: (group enriched, 43128.0 Intensity)
- C12orf57: (cell type enhanced, 2630955.8 Intensity)
- C17orf100: (group enriched, 230405.1 Intensity)
- C1orf21: (cell type enriched, 129714.1 Intensity)
- C1orf216: (group enriched, 12166.9 Intensity)
- C1QL3 (complement C1q like 3): (group enriched, 990760.0 Intensity)
- C1QTNF4: (cell type enhanced, 625949.2 Intensity)
- C2CD2: (cell type enhanced, 1114692.5 Intensity)
- C2CD4C: (group enriched, 6259636.9 Intensity)
- CA10: (group enriched, 1226619.7 Intensity)
- CA11: (group enriched, 1675247.5 Intensity)
- CA14 (carbonic anhydrase 14): (group enriched, 8584024.9 Intensity)
- CAB39L: (cell type enhanced, 19575115.2 Intensity)
- CACNA1A: (cell type enhanced, 2389161.1 Intensity)
- CACNA1B: (group enriched, 9477343.1 Intensity)
- CACNA1E: (cell type enhanced, 22245102.5 Intensity)
- CACNA2D1: (group enriched, 170857734.0 Intensity)
- CACNA2D3: (group enriched, 6885027.3 Intensity)
- CACNB4: (group enriched, 1558388.1 Intensity)
- CACNG2: (group enriched, 752007.7 Intensity)
- CACNG8: (group enriched, 146217.7 Intensity)
- CADM2: (group enriched, 82680454.0 Intensity)
- CADM3: (group enriched, 54047245.1 Intensity)
- CADM4: (group enriched, 21615842.1 Intensity)
- CADPS: (cell type enhanced, 52721107.7 Intensity)
- CALB2: (group enriched, 27578285.7 Intensity)
- CAMK1 (calcium/calmodulin dependent protein kinase I): (cell type enhanced, 8760511.4 Intensity)
- CAMK1D: (cell type enhanced, 19678958.7 Intensity)
- CAMK1G: (group enriched, 70714.1 Intensity)
- CAMK2A: (group enriched, 677610728.4 Intensity)
- CAMK2B: (group enriched, 105909205.1 Intensity)
- CAMK2G: (group enriched, 29217249.6 Intensity)
- CAMK4: (group enriched, 9291689.0 Intensity)
- CAMKK1: (group enriched, 24367441.4 Intensity)
- CAMKK2: (cell type enhanced, 12439865.1 Intensity)
- CAMKV: (group enriched, 74401044.0 Intensity)
- CAMSAP3: (group enriched, 28041873.2 Intensity)
- CAPN10: (cell type enriched, 25743.1 Intensity)
- CARMIL2 (capping protein regulator and myosin 1 linker 2): (cell type enhanced, 10366554.4 Intensity)
- CARMIL3 (capping protein regulator and myosin 1 linker 3): (group enriched, 195381.1 Intensity)
- CARNS1: (cell type enriched, 25729735.8 Intensity)
- CASKIN1: (group enriched, 23474426.3 Intensity)
- CASS4: (group enriched, 63375.8 Intensity)
- CASTOR2 (cytosolic arginine sensor for mTORC1 subunit 2): (group enriched, 2667033.0 Intensity)
- CBARP: (group enriched, 74765557.3 Intensity)
- CBLN2: (group enriched, 380183.5 Intensity)
- CBLN4: (group enriched, 39748.4 Intensity)
- CCDC136: (group enriched, 4076513.3 Intensity)
- CCDC177: (group enriched, 2425631.1 Intensity)
- CCDC85A: (group enriched, 180051.1 Intensity)
- CCK: (group enriched, 502349.2 Intensity)
- CCNT2: (cell type enriched, 4216418.1 Intensity)
- CCNYL1: (group enriched, 8231667.9 Intensity)
- CCP110: (group enriched, 2367011.0 Intensity)
- CCR7 (C-C motif chemokine receptor 7): (cell type enriched, 340672.9 Intensity)
- CD1D: (cell type enriched, 37278937.0 Intensity)
- CD38: (cell type enhanced, 2455790.1 Intensity)
- CD47: (cell type enhanced, 97430854.1 Intensity)
- CD81: (cell type enhanced, 25688809.7 Intensity)
- CD82: (cell type enhanced, 13911032.6 Intensity)
- CD9: (cell type enhanced, 13925777.4 Intensity)
- CD99L2: (group enriched, 6542950.6 Intensity)
- CDC42EP1: (cell type enhanced, 3124102.9 Intensity)
- CDH10: (group enriched, 3620067.5 Intensity)
- CDH11: (group enriched, 1266925.1 Intensity)
- CDH12: (cell type enriched, 199892.7 Intensity)
- CDH19: (group enriched, 190938.3 Intensity)
- CDH20 (cadherin 20): (group enriched, 8349104.0 Intensity)
- CDH24: (cell type enhanced, 3021564.7 Intensity)
- CDH4: (group enriched, 3029221.2 Intensity)
- CDH8: (group enriched, 248806.5 Intensity)
- CDH9: (group enriched, 1237724.1 Intensity)
- CDIP1: (group enriched, 842729.4 Intensity)
- CDK5: (group enriched, 15606138.8 Intensity)
- CDKL5: (group enriched, 7022620.2 Intensity)
- CDR2L: (group enriched, 394395.6 Intensity)
- CEND1: (group enriched, 82377293.5 Intensity)
- CEP170B: (group enriched, 21747764.0 Intensity)
- CEP250: (group enriched, 8121059.8 Intensity)
- CERS1: (group enriched, 2727638.4 Intensity)
- CHAD: (cell type enhanced, 2365348.6 Intensity)
- CHADL: (group enriched, 403150.8 Intensity)
- CHGB: (group enriched, 2988607.9 Intensity)
- CHIC1: (group enriched, 846370.6 Intensity)
- CHL1 (cell adhesion molecule L1 like): (group enriched, 44608118.1 Intensity)
- CHML: (group enriched, 359013.8 Intensity)
- CHN1: (cell type enhanced, 1023354.9 Intensity)
- CHN2: (cell type enhanced, 2225634.0 Intensity)
- CHRM1: (group enriched, 649570.7 Intensity)
- CHST1: (cell type enhanced, 147752.0 Intensity)
- CKB: (cell type enhanced, 1313710703.5 Intensity)
- CLASP2: (group enriched, 68001046.9 Intensity)
- CLCN2: (cell type enriched, 385501.6 Intensity)
- CLCN4: (group enriched, 219043.7 Intensity)
- CLDN11: (cell type enriched, 162494455.7 Intensity)
- CLDND1: (cell type enhanced, 1249314.5 Intensity)
- CLEC2L: (group enriched, 57664.8 Intensity)
- CLIP2: (group enriched, 41576759.9 Intensity)
- CLIP3: (group enriched, 1243625.1 Intensity)
- CLSTN1: (group enriched, 14631558.3 Intensity)
- CLSTN3: (cell type enhanced, 935267.5 Intensity)
- CLVS1: (group enriched, 1646486.0 Intensity)
- CMIP: (group enriched, 3026054.3 Intensity)
- CMTM5 (CKLF like MARVEL transmembrane domain containing 5): (cell type enriched, 2824504.7 Intensity)
- CNDP1: (group enriched, 2045227.1 Intensity)
- CNIH2: (group enriched, 190275.8 Intensity)
- CNKSR2 (connector enhancer of kinase suppressor of Ras 2): (group enriched, 6273304.4 Intensity)
- CNNM1 (cyclin and CBS domain divalent metal cation transport mediator 1): (group enriched, 3257155.0 Intensity)
- CNOT4: (cell type enhanced, 806708.6 Intensity)
- CNP: (group enriched, 4098809425.5 Intensity)
- CNR1: (group enriched, 4787871.1 Intensity)
- CNRIP1: (group enriched, 57738661.5 Intensity)
- CNTFR: (cell type enhanced, 7120040.9 Intensity)
- CNTN1: (group enriched, 728055788.7 Intensity)
- CNTN2: (group enriched, 26071634.3 Intensity)
- CNTN3: (group enriched, 914390.4 Intensity)
- CNTN4 (contactin 4): (cell type enhanced, 3293677.8 Intensity)
- CNTN5: (group enriched, 433562.1 Intensity)
- CNTN6: (group enriched, 3730601.3 Intensity)
- CNTNAP1: (group enriched, 116664932.7 Intensity)
- CNTNAP2: (group enriched, 38798549.8 Intensity)
- CNTNAP4: (group enriched, 8345722.1 Intensity)
- CORO2B: (group enriched, 30917384.4 Intensity)
- CORT: (cell type enriched, 85195.0 Intensity)
- COX16 (cytochrome c oxidase assembly factor COX16): (cell type enhanced, 392769.3 Intensity)
- CPLX1: (group enriched, 6492293.6 Intensity)
- CPLX2: (group enriched, 5585129.6 Intensity)
- CPLX3: (group enriched, 2543649.9 Intensity)
- CPNE4: (group enriched, 1787387.2 Intensity)
- CPNE5: (group enriched, 30550406.3 Intensity)
- CPNE6: (group enriched, 38705338.7 Intensity)
- CPNE7: (group enriched, 4369525.2 Intensity)
- CPNE9: (group enriched, 2102337.8 Intensity)
- CRACDL: (group enriched, 5820037.6 Intensity)
- CRH: (group enriched, 84278.1 Intensity)
- CRMP1: (group enriched, 171057296.2 Intensity)
- CRTAC1 (cartilage acidic protein 1): (cell type enhanced, 15443887.2 Intensity)
- CSMD1: (group enriched, 4232354.6 Intensity)
- CSMD2: (group enriched, 1236284.9 Intensity)
- CSPG5: (cell type enhanced, 1706679.9 Intensity)
- CTNND2 (catenin delta 2): (group enriched, 31760533.6 Intensity)
- CTTNBP2: (group enriched, 1062381.2 Intensity)
- CXADR: (cell type enhanced, 9451317.5 Intensity)
- CYFIP2: (group enriched, 21622726.5 Intensity)
- CYRIA: (group enriched, 9070469.9 Intensity)
- CYRIB: (cell type enhanced, 64213745.2 Intensity)
- CYTH1: (group enriched, 915538.3 Intensity)
- DAAM2: (cell type enhanced, 17658245.6 Intensity)
- DAB1: (cell type enriched, 170692.4 Intensity)
- DAGLA: (cell type enhanced, 1025756.2 Intensity)
- DCC: (cell type enhanced, 1427194.8 Intensity)
- DCLK1: (group enriched, 97631952.1 Intensity)
- DCLK2 (doublecortin like kinase 2): (group enriched, 23997328.5 Intensity)
- DCLK3: (group enriched, 841274.7 Intensity)
- DCX: (group enriched, 2779914.0 Intensity)
- DDAH1: (cell type enhanced, 163100761.5 Intensity)
- DENND5A: (cell type enhanced, 646958.9 Intensity)
- DGKB: (group enriched, 2333423.3 Intensity)
- DGKG: (group enriched, 13306202.3 Intensity)
- DGKH: (cell type enhanced, 288195.4 Intensity)
- DGKQ: (cell type enhanced, 6071143.5 Intensity)
- DIRAS1: (group enriched, 20677161.2 Intensity)
- DIRAS2: (group enriched, 23104255.6 Intensity)
- DISP2: (group enriched, 881906.9 Intensity)
- DKK3: (group enriched, 4023931.7 Intensity)
- DLG2 (discs large MAGUK scaffold protein 2): (group enriched, 21446919.9 Intensity)
- DLG4: (group enriched, 104196307.5 Intensity)
- DLGAP1: (group enriched, 10607527.9 Intensity)
- DLGAP2: (group enriched, 7342488.2 Intensity)
- DLGAP3: (group enriched, 7058326.6 Intensity)
- DMTN: (cell type enhanced, 40915668.4 Intensity)
- DMWD: (cell type enhanced, 1238655.1 Intensity)
- DMXL2 (Dmx like 2): (group enriched, 79730758.2 Intensity)
- DNAJB2: (cell type enhanced, 28334125.4 Intensity)
- DNAJC5: (cell type enhanced, 7964475.3 Intensity)
- DNAJC6: (group enriched, 80798938.7 Intensity)
- DNM1: (group enriched, 368214157.0 Intensity)
- DNM3: (group enriched, 51141172.6 Intensity)
- DNMBP: (group enriched, 1169791.4 Intensity)
- DOC2A: (group enriched, 6735680.6 Intensity)
- DOCK3: (group enriched, 7669369.9 Intensity)
- DOCK4: (cell type enhanced, 14119291.6 Intensity)
- DPP10: (group enriched, 40301734.8 Intensity)
- DPP6: (group enriched, 134893755.5 Intensity)
- DPYSL2: (group enriched, 3406009518.8 Intensity)
- DPYSL4: (group enriched, 63395444.6 Intensity)
- DPYSL5: (group enriched, 177966521.0 Intensity)
- DTX3: (group enriched, 1158129.9 Intensity)
- DUSP15: (cell type enriched, 324168.8 Intensity)
- DUSP19: (cell type enhanced, 212205.5 Intensity)
- DUSP8: (group enriched, 24221.5 Intensity)
- DYNC1I1: (group enriched, 33602487.2 Intensity)
- EDIL3 (EGF like and discoidin domains 3): (cell type enhanced, 3323151.7 Intensity)
- EDNRB: (group enriched, 742706.1 Intensity)
- EEPD1: (cell type enhanced, 401056.4 Intensity)
- EFNB3: (group enriched, 1456869.1 Intensity)
- EFR3B: (cell type enhanced, 4843695.1 Intensity)
- ELAPOR2: (group enriched, 3519033.8 Intensity)
- ELFN2 (extracellular leucine rich repeat and fibronectin type III domain containing 2): (group enriched, 1420682.2 Intensity)
- EMC6: (cell type enhanced, 4124099.9 Intensity)
- ENO2: (group enriched, 979764077.4 Intensity)
- ENOPH1: (cell type enhanced, 45141097.7 Intensity)
- ENPP6: (cell type enriched, 98682642.6 Intensity)
- ENSG00000290317: (group enriched, 40690.8 Intensity)
- ENTPD2: (cell type enhanced, 2026527.4 Intensity)
- EPB41L1 (erythrocyte membrane protein band 4.1 like 1): (cell type enhanced, 93360296.1 Intensity)
- EPB41L3 (erythrocyte membrane protein band 4.1 like 3): (cell type enhanced, 262675903.1 Intensity)
- EPHA4 (EPH receptor A4): (group enriched, 4681339.1 Intensity)
- EPHA7: (group enriched, 491093.4 Intensity)
- EPHB1: (group enriched, 12832.8 Intensity)
- EPHB2 (EPH receptor B2): (group enriched, 4292596.0 Intensity)
- EPHX4: (group enriched, 811151.8 Intensity)
- EPN1: (cell type enhanced, 9500831.5 Intensity)
- EPN2: (cell type enhanced, 11566508.0 Intensity)
- ERBB4 (erb-b2 receptor tyrosine kinase 4): (cell type enhanced, 1910806.7 Intensity)
- ERC2: (group enriched, 21253764.9 Intensity)
- ERI3: (cell type enhanced, 12140573.7 Intensity)
- ERMN: (cell type enriched, 20453291.8 Intensity)
- ETNPPL: (group enriched, 2057749.3 Intensity)
- EXOC3L1: (group enriched, 10724.0 Intensity)
- F3: (group enriched, 8228045.4 Intensity)
- FA2H: (cell type enhanced, 174884.7 Intensity)
- FABP7: (cell type enhanced, 64028939.7 Intensity)
- FAM124A: (group enriched, 653247.6 Intensity)
- FAM131B: (group enriched, 1122763.0 Intensity)
- FAM171A1: (cell type enhanced, 1639275.7 Intensity)
- FAM171A2: (group enriched, 5531794.3 Intensity)
- FAM171B: (group enriched, 16734171.0 Intensity)
- FAM193A: (cell type enhanced, 1808902.9 Intensity)
- FAM217B: (group enriched, 140668.5 Intensity)
- FAM221A: (group enriched, 53755.4 Intensity)
- FAM241B: (group enriched, 2336939.3 Intensity)
- FAM53C: (cell type enriched, 24891.7 Intensity)
- FAM89B: (cell type enhanced, 224026.4 Intensity)
- FAT2: (cell type enhanced, 1540827.9 Intensity)
- FAXC: (group enriched, 11902.5 Intensity)
- FBXL16: (group enriched, 11262167.1 Intensity)
- FBXL18: (group enriched, 4463882.1 Intensity)
- FBXO2: (group enriched, 30285959.6 Intensity)
- FBXO41: (group enriched, 6576793.7 Intensity)
- FBXO44: (group enriched, 889752.3 Intensity)
- FCHO1: (cell type enhanced, 309315.7 Intensity)
- FEZ1: (group enriched, 918572.9 Intensity)
- FGF1: (cell type enhanced, 5268127.9 Intensity)
- FGF12: (group enriched, 12760474.6 Intensity)
- FGF2: (cell type enhanced, 9266571.4 Intensity)
- FGFR2: (group enriched, 79524.3 Intensity)
- FGFR3: (group enriched, 234372.3 Intensity)
- FKBP1B: (group enriched, 158263.6 Intensity)
- FMN2: (group enriched, 7814355.7 Intensity)
- FMNL2: (cell type enhanced, 29672117.2 Intensity)
- FOLH1: (cell type enhanced, 4648679.7 Intensity)
- FRMD5: (cell type enhanced, 572367.4 Intensity)
- FRMPD3: (cell type enriched, 59656.5 Intensity)
- FRMPD4 (FERM and PDZ domain containing 4): (group enriched, 206427.9 Intensity)
- FRRS1L: (group enriched, 2380287.9 Intensity)
- FSD1: (cell type enhanced, 15083639.1 Intensity)
- FSD1L: (group enriched, 8465862.4 Intensity)
- FSTL5: (cell type enriched, 74102.7 Intensity)
- FTH1: (cell type enhanced, 425432448.9 Intensity)
- FXYD6 (FXYD domain containing ion transport regulator 6): (group enriched, 40333871.7 Intensity)
- FXYD7: (group enriched, 13981244.8 Intensity)
- FYN: (cell type enhanced, 20082743.8 Intensity)
- GABARAPL2: (cell type enhanced, 22093042.8 Intensity)
- GABBR1: (group enriched, 12624804.4 Intensity)
- GABBR2 (gamma-aminobutyric acid type B receptor subunit 2): (group enriched, 12044992.2 Intensity)

Gene class: Elevated expression in Astrocytes and Neuropil (cell type (protein))
